microRNA set: GO0045670 regulation of osteoclast differentiation
Species: Mus musculus
Database: miEAA, miRWalk GO mature

microRNAs (14):
mmu-miR-125b-5p, mmu-miR-136-5p, mmu-miR-17-5p, mmu-miR-200a-3p, mmu-miR-20a-5p, mmu-miR-223-3p, mmu-miR-26a-5p, mmu-miR-298-5p, mmu-miR-30e-5p, mmu-miR-324-3p, mmu-miR-351-5p, mmu-miR-425-5p, mmu-mir-483, mmu-miR-9-5p
